protein farnesyltransferase activity
Dictyostelium discoideum, Gene Ontology annotations

Catalysis of the reaction: L-cysteinyl-[protein] + (2E,6E)-farnesyl diphosphate = S-(2E,6E)-farnesyl-L-cysteinyl-[protein] + diphosphate.

Identifier: GO:0004660
Synonyms: protein-cysteine farnesyltransferase activity
Parent terms: is a protein prenyltransferase activity
Aspect: molecular function
Evidence codes: IBA biological aspect of ancestor; IEA electronic annotation; ISS sequence or structural similarity

Genes annotated directly (2):
- fntA (protein farnesyltransferase/geranylgeranyltransferase type I alpha subunit): contributes to, IBA | enables, IEA; ISS
- fntB (protein farnesyltransferase beta subunit): contributes to, IBA | enables, IEA; ISS
